microRNA set: GO0032012 regulation of arf protein signal transduction
Species: Homo sapiens
Database: miEAA, miRWalk GO mature

microRNAs (32):
- hsa-miR-766-3p
- hsa-miR-20b-5p
- hsa-miR-92a-1-5p
- hsa-miR-589-3p
- hsa-miR-760
- hsa-miR-192-5p
- hsa-miR-10a-5p
- hsa-miR-26b-5p
- hsa-miR-7-5p
- hsa-miR-191-5p
- hsa-miR-19b-3p
- hsa-miR-125a-3p
- hsa-miR-20a-5p
- hsa-miR-130b-5p
- hsa-miR-375-3p
- hsa-miR-34a-5p
- hsa-miR-124-3p
- hsa-miR-193b-3p
- hsa-miR-484
- hsa-miR-378a-5p
- hsa-miR-17-5p
- hsa-let-7a-5p
- hsa-miR-326
- hsa-miR-215-5p
- hsa-miR-331-3p
- hsa-miR-877-3p
- hsa-miR-10b-5p
- hsa-let-7b-5p
- hsa-miR-335-5p
- hsa-let-7f-5p
- hsa-let-7e-5p
- hsa-miR-320a-3p
